inflammatory response to wounding
Danio rerio, Gene Ontology annotations

The immediate defensive reaction by vertebrate tissue to injury caused by chemical or physical agents.

Identifier: GO:0090594
Parent terms: is a inflammatory response; is a response to wounding
Aspect: biological process
Evidence codes: IMP mutant phenotype

Genes annotated directly (8):
- alox5a (arachidonate 5-lipoxygenase a): acts upstream of or within, IMP PMID:32868902
- cdk9 (cyclin dependent kinase 9): acts upstream of or within, IMP PMID:27833165
- myd88 (MYD88 innate immune signal transduction adaptor): acts upstream of or within, IMP PMID:32078678; IMP PMID:33659250
- ntrk1 (neurotrophic tyrosine kinase, receptor, type 1): acts upstream of or within, IMP PMID:25359976
- pla2g4aa (phospholipase A2, group IVAa (cytosolic, calcium-dependent)): acts upstream of or within, IMP PMID:27203112
- rsad2 (radical S-adenosyl methionine domain containing 2): acts upstream of or within, IMP PMID:38173722
- tlr2 (toll-like receptor 2): acts upstream of or within, IMP PMID:33659250
- utp25 (UTP25 small subunit processor component): acts upstream of or within, IMP PMID:24801718
